receptor signaling complex adaptor activity
Homo sapiens, miEAA, miRPathDB GO Molecular function mature

microRNAs (6):
- hsa-miR-126-3p
- hsa-miR-200b-3p
- hsa-miR-200c-3p
- hsa-miR-218-1-3p
- hsa-miR-302a-5p
- hsa-miR-429
